adenylate cyclase-inhibiting adrenergic receptor signaling pathway
Bos taurus, Gene Ontology annotations

An adenylate cyclase-inhibiting G protein-coupled receptor signaling pathway initiated by a ligand binding to an adrenergic receptor, and ending with the regulation of a downstream cellular process.

Identifier: GO:0071881
Synonyms: adrenergic receptor, adenylate cyclase inhibiting pathway; adrenergic receptor, adenylyl cyclase inhibiting pathway
Parent terms: is a adenylate cyclase-inhibiting G protein-coupled receptor signaling pathway; is a adrenergic receptor signaling pathway
Aspect: biological process
Evidence codes: IBA biological aspect of ancestor; IEA electronic annotation; ISS sequence or structural similarity

Genes annotated directly (4):
- ADRA2C (adrenoceptor alpha 2C): involved in, IBA
- ADRA2B (adrenoceptor alpha 2B): involved in, IBA; IEA
- ADRA2A (adrenoceptor alpha 2A): involved in, IBA; IEA
- ADRB2 (adrenoceptor beta 2): involved in, ISS; IEA
